Organism: Pseudomonas aeruginosa PAO1
Source: Gene Ontology annotations
Aspect: biological process
Evidence codes: IBA biological aspect of ancestor

Genes annotated directly (1):
- nuh (nonspecific ribonucleoside hydrolase): involved in, IBA

GO term: uridine catabolic process
The chemical reactions and pathways resulting in the breakdown of uridine, uracil riboside, a ribonucleoside very widely distributed but occurring almost entirely as phosphoric esters in ribonucleotides and ribonucleic acids.
Identifier: GO:0006218
Synonyms: uridine breakdown; uridine catabolism; uridine degradation
Parent terms: is a uridine metabolic process; is a pyrimidine ribonucleoside catabolic process
